Gene set: 5637
Species: Homo sapiens
Database: Enrichr library DepMap CRISPR GeneDependency CellLines 2023
Set type: genes whose CRISPR knockout reduces the fitness of a cancer cell line
Resource: https://depmap.org/

Genes (404):
DICER1, TMEM242, CA5A, NUP58, WDR26, PARL, PTTG1, RNF40, GIT1, KIF2A, RASA4, CYLD, SMS, SINHCAF, RHOF, MRPL23, RASGRP2, CLK2, HNRNPA2B1, EXOC2, C1D, EFR3A, DNAJA1, INTS15, LSM12,
KCNIP3, IMPDH2, HJV, KRTAP5-3, DIAPH1, KIF14, AIFM1, CIT, HAP1, FURIN, RAB35, RPRD1B, MED24, PPA2, SLC2A1, EXOC7, EDC4, LRRC37B, ATP5PF, PTK2, SPTSSA, MRPS9, APC, ZBTB7A, SCYL1,
CTBP2, HEXIM1, RBSN, SLC7A1, NAF1, RNF168, RCOR1, VPS54, SUCLA2, FARS2, COA5, IFITM2, SEPSECS, CDC42SE1, IRS2, SFR1, PARN, AMBRA1, LARP7, UTP14A, ENO1, KRTAP5-1, ZRANB2, RSPH9, CGGBP1,
NFKBIE, XRCC2, TOX4, PRCC, PYURF, CFAP410, CCP110, LENG1, RAB6A, FAM50A, FANCM, CNTROB, CDV3, NSMCE1, MRPL24, MAPK14, MRPS7, RABL2A, MYO9B, DYRK1A, ACD, INTS14, MRPL16, PTMS, EEFSEC,
HSD17B10, NSMCE2, CXCL2, DDX1, MRPL2, CYP2A13, UBR5, LEMD3, TACC3, SOX9, MRPS28, ANKRD52, RGP1, SLC4A5, RABIF, SMURF2, MED23, TGIF1, RARS2, MRPL50, PPM1J, BRCA2, NAA35, DHX29, PCM1,
MRPS18B, PSMG1, HUS1, CNEP1R1, SETD5, TNNT2, TRMT10C, CEP135, MYG1, NSRP1, ARMC10, CEBPB, OR4N5, SRRM2, ATP23, ARHGEF7, NDUFB4, MCIDAS, SLC39A10, ATP5ME, CAMLG, COIL, ATP5PO, CEP97, NPAS4,
CUL2, H3-3B, MAFF, MRPL17, ABHD15, MBTPS2, ZNF106, GET1, MRPL3, REV3L, CMIP, LENG8, SERF2, DROSHA, CNOT9, FBXO11, INTS13, CEP43, PHF12, STIP1, CENPP, TRMT61A, NUP210, CDKAL1, PAQR6,
KATNB1, PCNP, CHD8, TAF13, SCG5, DIP2B, H2BC3, SLC22A25, DCAF15, SORT1, USP18, VEZT, OR4K1, DDN, ZNF687, RAB10, CCNC, STRIP1, ATXN10, GADD45GIP1, KLF5, TEDC2, RCOR2, NFE2L3, TMEM40,
TUBE1, WDR73, PIK3CA, INTS10, BRD7, SPICE1, DNAJC19, MRPL47, TNPO1, OST4, TYRO3, HSPA14, PNISR, MED7, ERBB2, WBP4, PRORP, WAPL, TSEN34, YAP1, MRE11, MRPS6, TPRKB, VPS4A, UGCG,
KLF16, BRMS1, DNAJB12, METTL1, GCN1, YEATS2, C1QBP, MRPL14, GOLGA8M, STN1, IRF2BP2, ICE2, KIF20B, RTTN, SLC35B2, SCAF4, MRPS25, PRDX2, TADA2A, IGF1R, PNKP, PITRM1, METTL17, CNOT2, OR10C1,
JMJD6, STAMBP, SLC25A26, NME2, MZT2A, BRPF1, ZFC3H1, MYB, SNRNP48, RNF25, LCE1B, VPS45, PRUNE1, MEMO1, ATP5MC1, KIFBP, ORC3, EXOC8, GRK2, PTP4A2, PPARG, PPIH, CHTF8, ILK, SAP130,
MRPL28, MED19, SAMD4B, NDUFS2, EPC2, PDSS1, SMARCA4, OR6C6, AXIN1, EPOP, PRKRIP1, NUTM2A, AP3S1, OR4D9, MYL6, TUBG2, KDM8, UNC45A, GOLGA8R, ITGB1, ZNF91, TLN1, CTC1, COG7, MYBL2,
CLCC1, RPP25L, CAD, PRL, CBFB, OGA, QRSL1, ANKRD49, COG4, DOCK5, RELA, MTRFR, CIRSR, GRHL2, CTDNEP1, ADAT2, LRCH4, TXNRD1, YPEL1, RHBDF1, RTRAF, POLR1G, COASY, MRPL46, RFC1,
VMA21, ARNT, OR4C46, TUBD1, TIPRL, NDUFA8, FOSL1, SSBP3, METTL15, HEMK2, PDCL3, ARHGEF5, FCHO2, VTI1B, MIX23, ASCC3, PDS5A, MED10, NSUN4, TRAF4, PEF1, SOX4, AK2, E2F3, PCNX3,
RNH1, CSPG4, TFAP4, EAF1, MRPS27, SLC25A38, ATPAF2, EGFR, AARS2, RUNX1, GTF3C6, FLII, OLFML3, LRRC37A2, TMEM208, NASP, RBM12, PSTK, PPP6C, NCKAP1, ACSL3, ADAT3, DSCC1, WARS2, SLC35A1,
TSLIG3B, PDZK1, TBC1D10C, BLTP2, DNLZ, ELMO2, YME1L1, MARK2, BTAF1, FBLIM1, SLC25A5, HCN2, CPOX, TEN1, KLF7, UBE2V1, MPRIP, AASDHPPT, KIAA1143, VPS36, ATG9A, SPAG5, TAFAZZIN, SEPHS2, SHC1,
NR2C2AP, CERS2, CYB5R4, ATP5MG
